# hsa-miR-513c

Organism: Homo sapiens
Source: Harmonizome dataset TargetScan Predicted Conserved microRNA Targets
Set type: microRNA
Association: target gene-microRNA associations predicted using conserved miRNA seed sequences
Measurement: association by computational motif search

microRNA 513c. microRNAs (miRNAs) are short (20-24 nt) non-coding RNAs that are involved in post-transcriptional regulation of gene expression in multicellular organisms by affecting both the stability and translation of mRNAs. miRNAs are transcribed by RNA polymerase II as part of capped and polyadenylated primary transcripts (pri-miRNAs) that can be either protein-coding or non-coding. The primary transcript is cleaved by the Drosha ribonuclease III enzyme to produce an approximately 70-nt stem-loop precursor miRNA (pre-miRNA), which is further cleaved by the cytoplasmic Dicer ribonuclease to generate the mature miRNA and antisense miRNA star (miRNA*) products. The mature miRNA is incorporated into a RNA-induced silencing complex (RISC), which recognizes target mRNAs through imperfect base pairing with the miRNA and most commonly results in translational inhibition or destabilization of the target mRNA. The RefSeq represents the predicted microRNA stem-loop. [provided by RefSeq, Sep 2009] (NCBI Entrez Gene Database, 100302114)

Genes (400):
RBM39, XRN1, CLDN22, SMAD4, PRIM1, NUFIP2, GXYLT1, TCF7, ZKSCAN2, TFDP2, CSTF3, TRIM37, TM7SF3, PPP4R3A, NFYB, MET, ZNF283, VWA2, MTMR4, PPP1R3C, PTER, DBP, CPM, BOLL, POGLUT1,
DELEC1, ARMC8, BRWD1, RASGEF1A, ZNF711, LRATD2, CCDC125, RCN1, CELF2, ARL11, RASGEF1B, PDE6A, PTPRD, UBE2K, YTHDF3, MAP2K7, NEO1, SEC61A2, ATP6V0D2, SYPL1, PPP6C, SYF2, SPRYD4, PRR23C, SYNCRIP,
IL2RG, YTHDC2, HP1BP3, VGLL3, FXR1, TMEM123, SEPSECS, CNTNAP2, TGOLN2, KRTAP2-2, SBSPON, TMEM121B, FAM120A, SGK3, RANBP10, SLC24A2, CNGB3, CORO2A, C8orf44-SGK3, NETO1, ZDHHC23, SH2D4B, NRIP1, UBE3A, SRGAP2,
CBX1, HS3ST3B1, DAPP1, FGF19, TSPAN5, DEF6, SLC26A9, PARP14, PTGIS, SERTM1, ADAM9, SYN1, GABRB3, PDXDC1, SLC16A6, PPP4R4, KATNBL1, NBEA, ATP11B, DVL3, MARK2, COXFA4, RMP64, BNIP5, RAI14,
LTBP1, EMP2, MMP16, SLC30A4, STAG2, MMP19, ASB14, DZIP1L, SIPA1L3, IRF2BP1, IFT80, N4BP1, SEZ6L, PTP4A1, ITGB1, FOXE1, RUBCNL, SPON1, ATP6V1A, CD28, ATXN7L3, CLSPN, NRP2, NUS1, MAT2B,
CAB39, ELAVL3, KALRN, BAHD1, XPC, PRKCQ, DCP1A, TSN, ELK1, FAM91A1, PIK3C2B, LRCH1, ABL2, WDFY2, PXDC1, KLHL20, MEF2A, KCTD12, PRICKLE2, KDM1A, GCA, YOD1, MXRA7, VOPP1, LENG8,
TMBIM6, LCORL, PDS5A, CLSTN2, ZFY, INTS4, YBX2, SNX30, LYVE1, RIOX1, TRAF4, TADA2B, PABIR2, TENT5C, CTSC, SLC7A14, ICA1L, HYOU1, ILF3, FAM8A1, TKT, YPEL2, MTPN, KSR2, PTCHD1,
TAOK1, BTG3, CYRIA, DLX1, PGAP3, SFR1, TXLNG, TMPRSS2, KREMEN1, USP2, THAP6, ACSS1, NFIB, MGAT4A, DLGAP2, MMGT1, ATP6V1C2, SENP1, EXD2, TENM4, YWHAZ, LRRN4CL, MAPRE2, FAM204A, GPR85,
CACNA1A, ANK3, NAPB, ZFP36L2, RAB15, IFIT5, STXBP5L, SNRPD3, OTUD3, CELF1, DMRT1, PAPSS2, XXYLT1, MRPL42, RNF44, YAF2, CERK, IPPK, PIGX, IPCEF1, GRIA4, DCUN1D5, IPO9, SURF4, SEC23IP,
ZC3H6, C2orf68, IFT22, TMEM117, DGKB, CTNND1, LHX4, LOXL4, CTNS, RRP15, NRAS, ZNF594, VAMP4, RAB8A, WDR26, DGKG, UBE2G1, NDN, NFIA, RIMKLB, STEAP4, SMAD7, KCNAB1, PPARGC1B, PSTPIP2,
REV1, TSPAN31, RIC8B, NOL4L, ODF2L, NFAM1, ERBB4, HNRNPH2, ATRN, YIPF6, TLCD4, AP2B1, CTTNBP2NL, KMT2C, ARAP2, CYLD, MATN1, TIMP2, SREBF1, S1PR2, NEBL, NOVA1, ALCAM, SLC7A1, IRS1,
NCOA1, FBXO45, CCDC88A, GGCX, CXorf38, BHLHE41, TLCD5, CAPN6, SLC2A3, ZFHX4, DNAH2, ZNF618, CD1D, MTR, LIN52, C3orf80, SIKE1, SYNRG, NAV1, TMEM33, SLC22A3, LYST, GRB10, PTP4A2, PDE4DIP,
ELAVL2, TSHZ2, SH3BGRL2, BCL9, AGFG1, RBBP4, ALAD, ANKH, DNAL1, PHLPP2, MYSM1, KRAS, RAD23B, JMY, MIER1, ACOT13, GARRE1, FOXN3, PCNX1, PARP8, NAA50, TTL, CCDC6, CUX1, ATP6V0A2,
FOXP2, ATP2B3, PDK3, IL13RA1, LMAN1, TRERF1, MON2, SYT4, VDR, SP3, ZNRF1, TRA2B, ONECUT2, BCL11B, TEF, KANK2, PRDM16, ZFHX3, DCP2, CDK6, BNC2, ZFX, C2orf69, TMEM87B, KCNA1,
FBXW2, TCEANC2, ZNF81, SPOCK2, RICTOR, BMPR2, KLF3, PCDH17, QKI, BCL2L2, CISD2, CTDSPL, ZNF704, CALCRL, UBN2, PPP1CB, MME, TNKS, PDE7B, SMAD2, ARFGEF2, KCMF1, BSN, MRPL19, HOOK3,
MBNL1, RASSF2, XIAP, RLIM, ARFGEF3, DCAF7, TSPYL4, ATG13, TRPS1, MAP3K2, RAB11FIP4, RNF141, LPP, RIMKLA, STK40, KHNYN, NOTCH2NLA, ZC3H12B, CBL, DUSP19, MAP3K13, LINC02898, IGF1, KCNA6, HS6ST3

Link: http://www.targetscan.org/cgi-bin/targetscan/vert_70/targetscan.cgi?mirg=hsa-miR-513c
